Set: TGTTTGY V$HNF3 Q6
Species: Homo sapiens
Database: Enrichr library Genome Browser PWMs
Set type: genes with a predicted binding motif of a transcription factor near the promoter
Resource: http://hgdownload.cse.ucsc.edu/goldenPath/hg18/database/

Genes (759):
KLF3, CLUL1, CTDSP1, RNF146, EDN2, LOC84643, SPIB, NHERF1, ROBO3, BABAM2, CNTNAP2, ECI1, CBX6, PDLIM2, MCTP2, MAPRE3, BBX, TMEM115, NPEPL1, PEX5L, FGA, RBM39, KANK2, FAM13C, LOC375449,
FLJ39779, CSAD, TRIM37, H1-2, CHRDL1, ANKRD13B, ITIH6, SLCO2A1, DIPK2B, UBALD2, KLF3-AS1, PCBP1, CDH12, BRCA1, NR0B2, FAM180A, PWWP3B, ZIC1, SLC38A3, WRN, ELAVL4, CCN2, CADM1, SLC6A1, ITPKB,
BHLHE22, CSF3, HOMER2, BPTF, TAGLN2, POU4F3, CSF2, CNPPD1, NRXN3, TENT5C, CACNA2D3, LHX9, IKZF2, CITED1, GPRC5C, KIRREL1, CCSER2, TLCD5, MASP1, TBXAS1, TAPBP, PTTG2, TMEM243, BCAS1, ADTRP,
NDST2, C14orf119, CDC25A, BCL11A, LEMD2, NKX2-2, TLE3, MSI2, SEMA4C, RGS3, GRHL1, TMEM182, FOXP2, PRX, SLC6A14, TNMD, NKD1, METTL18, ARRB2, MPPED2, RNF149, PRSS2, ASCL4, HESX1, GPR150,
MAB21L2, PRR22, LVRN, FLRT1, FLJ11783, DUSP10, GABRE, SMAD5, CCDC30, RERE, DDX6, AKT3, GRIK2, CYP2A7, CEP70, MPZL2, THRA, TERT, CDK14, SLC39A7, HOXC13, NRG1, NBR2, GADD45B, IRS1,
SERPINA6, SLC14A1, CRY2, UBE2H, TRPS1, CHN2, RD3, MAPK3, KRT77, PLA2G10, PAIP2, KIF13A, KYAT1, DUSP8, CLUH, PTCH1, HOXC11, CFB, SRSF6, SOX4, HMGN2, IKZF3, SLITRK2, HOXB3, BLOC1S2,
CNOT11, MXI1, EGFL7, FGFBP3, PATL1, FLJ46020, PYDC1, ADPRM, NFIA, NR4A3, SPAG8, GABRB1, CRABP2, FOSB, LRRC17, EMSY, ITM2B, NPSR1, TSHZ2, ZNF485, VSNL1, LY6G6E, DUSP1, WASHC3, B3GALT2,
SLC38A4, HOXC4, MACROH2A1, APC, DOCK9, LBX1, ATXN7L1, F9, SUN5, MAP2K7, SKIDA1, CMKLR2, SHC3, DTX2, ZDHHC14, RBP3, SELPLG, RAD21, LOC284033, MGP, PHEX, PRSS35, CPN1, KIRREL3, PITRM1,
RTL3, HOXA6, ARHGEF6, COL2A1, GPM6A, GRIK1, PDYN, SMOC1, GAS2L2, C5, YWHAG, FIGN, SDR16C5, POLD4, POU4F1, SELENBP1, NKAPD1, CBFB, ITGA3, CA14, ATOH1, BCL6, TMOD4, PAG, CADM3,
GATA6, SESN3, LGSN, TFDP2, RFTN1, LOC120379, HIP1R, LOC149420, CALCOCO1, H2BC5, KCNRG, CILK1, H1-0, SORCS3, OSBPL2, CPEB3, SLC44A1, PRKAG1, SET7, PIP4K2B, HCAR3, SLC68A1, RBM47, HOXA3, THAP11,
PDE3B, MED25, VAX1, ZFHX3, NSD1, SPRY1, CREB3L1, LAGE3, AHSG, ELF4, MGC40047, OAT, SPMIP6, NOL4L, CPNE1, WDR82, TLE4, ATOH8, CYP7A1, KLF6, ARHGEF38, ULK1, ESR1, PHF20L1, RETREG2,
BDH1, IP6K2, ACSM3, ZNF282, CDH6, TFF2, ADO, LOC255743, WBP2, NEK6, RNF44, IGFALS, PROC, LOC91614, PCDH11Y, GOLGB1, NOS3, LINC03122, SOX17, RBKS, EPN2, TMEM97, HPSE2, EP300, PDE4D,
CPA6, SLC25A16, MBD6, ADGRB2, AKTIP, LHFPL1, ARHGAP32, BRWD3, HCAR1, FOXP1, ZEB2, EPHA7, ENTPD3, SLC22A2, IL18, ERBB3, ASCL2, MARCHF5, OMD, ELF5, KCMF1, ARPP21, KCNIP4, AP1S2, LDB1,
TYRO3, TRIOBP, MTFP1, PSMA1, FSAF1, SLC4A11, SRPK2, FGL1, JPH4, PUM2, FSTL1, RREB1, SOX5, RAB35, PHOX2B, DSCAM, PPP1R1B, MEF2C, SLC12A1, ITIH1, PPP1R9B, JADE1, ZIC4, CHD6, GRB7,
ORMDL3, DLGAP4, JAM3, HNF4A, FBXL9P, GAB2, QRICH1, PALMD, ZIC5, RPS6KB1, BLNK, ACIN1, KIAA1747, RBPJL, SHROOM2, EYA1, ATP2C1, EFNA1, EBF2, DHX29, FOXA2, CD68, ALOXE3, GNPAT, GPLD1,
HRMT1L3, GEMIN4, REPS2, ADAM15, SOBP, GTF3C1, BAMBI, JUNB, DDX17, GLP2R, HOXC6, PEX16, FRMD4A, MACROD2, KMT2A, TF, TMEM208, LINC02873, IL11RA, ASB4, PPP2R2B, TJP1, ASXL1, MEIS1, PTGR3,
NEUROD1, SNCB, TEAD4, MAPK10, DSC1, BCL11B, GUCY2C, FIRRM, UTP25, HTR1B, HOXA10, SFTPB, LINC01101, PNMA1, MATN4, AHNAK, AR, HABP2, GABRA2, GJB4, NFKBIE, BANP, UNC13D, IL4, TGIF1,
RBFOX1, ZHX2, NR1D1, RXRB, GSC, CNTNAP4, RGS22, KCNJ13, PLA2G1B, FLJ33651, ESAM, DHX30, VSIG2, SYNE2, DCT, BRPF1, HSPB2, PPAT, TRIM54, TAF15, PSMC3IP, CITED2, TMOD3, PITX2, NEUROD2,
SGK3, MGC70870, ITPA, TM7SF3, KCNK16, NDUFB8, KLF12, TFAP4, ESRP2, BRS3, SDK2, BZW2, CD19, SOX14, CLDN2, RAB5A, IGFBP1, FGF20, LENG9, SEMA5B, JAG1, TPMT, GAST, YRDC, LOC152485,
PCDH11X, NMNAT2, NFE2L3, CCN1, EDA, KCNJ2, BEST3, PLXNA2, HCAR2, HR, GPR37, SLCO1A2, RNF167, MTREX, PEPP2, GARRE1, ADGRL2, TSHZ3, TSHB, EPS8L2, WNT5A, GTF2A1, CTCF, PRDM1, HS3ST5,
TSC22D3, PTGER2, PDCD4, OSR2, PHAF1, A2M, KCNIP3, SREK1, TSPAN7, ARHGAP44, FEZF2, SEMA3A, SEMA6A, ANGPTL1, SOX2, SCO1, EHF, NTN4, FHDC1, ROBO4, NR6A1, CHRM1, TUBA1A, ABCF2, NECAP1,
LUC7L, IRAG2, SLIT3, ENTPD7, HCRTR2, RTN1, SIPA1L2, TBC1D32, HAND2, FLJ31222, DCTN1, TCF21, TCF4, EVA1A, LTBP1, NTN1, PDGFRA, CACNG2, WDR44, TGFBR1, RAB5B, PURG, MIDEAS, NR2F2, PAFAH1B3,
TPI1, ZBTB18, TAF2, CALCA, ERG, RIT2, EML1, ATP2A2, RPE65, TOB1, TFAP2D, PACSIN3, SMARCA2, INHBA, CA3, MGST1, MIMS1, GIPR, JARID2, STAG2, SCG3, EDRF1, ZBTB37, ARHGAP45, PI4KB,
MAP2K3, BMF, NPVF, TMEM207, FLJ42133, NAV3, KRT17, PDE6H, DLG2, DENND2B, TEAD1, IRX5, AFF3, PRR34, PPP2R3A, HAPLN1, EMCN, SLC16A2, MGLL, HNF4G, SNAP25, DMD, MITF, IMP3, ASB5,
ARID1B, H1-5, RFX3, ZNF395, ADAMTS10, NCDN, TRIM44, DNAJC22, DENND2D, SLC43A2, JPH1, PYM1, TGM4, PRELP, ERRFI1, MYLK, FCHSD2, PNRC1, TLL1, LZTS2, TIMP4, NFATC4, NCAM1, FBXW11, WBP2NL,
PPP2R2A, WNK4, SIM1, GP2, RBM11, KLF7, NDP, BRD3, IL5RA, OTX2, A1BG, COLGALT2, BCL9L, B4GALT2, C16orf89, LGI2, LONRF3, EFNA5, TRPC4AP, E2F1, TAOK3, TUG1, HNRNPUL1, GRID2, ACVR1,
REEP4, TCF7L2, UBE2B, ATP4A, SVIL, IQGAP2, OMG, MUSK, PCSK2, RFX4, SH3BP5L, H2AZ2, ZSWIM8, PTPRR, PIAS1, HOXA11, GBX2, DCDC1, FABP1, SEMA3C, YIPF7, FLJ44635, ZNF462, MEIS2, HDGF,
SFTPC, HID1, RAD23A, RHBDD2, JADE2, ALDH1A2, GOLPH3L, NPY4R, SERPINA1, NEK8, TCF7L1, ELL, VGLL1, PTPN22, DUSP6, NIPBL, SKAP1, SMAD6, PTPRG, SGK1, DMRT2, OMP, PURA, CDH10, SNCG,
NSD3, KLF5, CCIN, ID2, H1-4, STAT5B, BTG1, UBASH3A, EYA2, FERD3L, VEZF1, CALD1, TMED10, C6orf62, G6PC1, AKT2, MAB21L1, BIN3-IT1, CEP15, RNMT, IL16, MMRN2, CADM2, MGAT4B, BPIFB2,
ENHO, SP4, SLC29A1, ROM1, HOXD4, CCDC117, EGR2, MARCHF3, EML3, HAVCR1, OVOL2, PAICS, CNTN1, ZNF436, NEFM, PDK2, IRX6, OGT, RAB11B, CREB5, MASP2, MAGI1, SERPINF1, ADARB2, PPTC7,
TFEC, CER1, C1orf122, FGF14, ASPN, FCGBP, LOC285513, FOXN3, ITPR3
